# U2-type catalytic step 2 spliceosome

Organism: Homo sapiens
Source: Gene Ontology annotations
Aspect: cellular component
Evidence codes: IBA biological aspect of ancestor; IDA direct assay; IPI physical interaction

A spliceosomal complex that contains the U2, U5 and U6 snRNPs bound to a splicing intermediate in which the first catalytic cleavage of the 5' splice site has occurred. The precise subunit composition differs significantly from that of the catalytic step 1, or activated, spliceosome, and includes many proteins in addition to those found in the U2, U5 and U6 snRNPs.

Genes annotated directly (40):
- MAGOH (mago homolog, exon junction complex subunit): part of, IPI PMID:35705093
- CACTIN (cactin, spliceosome C complex subunit): part of, IPI PMID:35705093
- BUD31 (BUD31 spliceosome associated protein): part of, IDA PMID:28076346; IPI PMID:35705093
- SNW1 (SNW domain containing 1): part of, IDA PMID:28076346; IPI PMID:35705093
- PRPF8 (pre-mRNA processing factor 8): part of, IDA PMID:28076346; IPI PMID:35705093
- PLRG1 (pleiotropic regulator 1): part of, IDA PMID:28076346; IPI PMID:35705093
- PRKRIP1 (PRKR interacting protein 1): part of, IPI PMID:35705093
- SNRPF (small nuclear ribonucleoprotein polypeptide F): part of, IDA PMID:28076346; IPI PMID:35705093
- SNRNP40 (small nuclear ribonucleoprotein U5 subunit 40): part of, IDA PMID:28076346; IPI PMID:35705093
- SNRPD2 (small nuclear ribonucleoprotein D2 polypeptide): part of, IDA PMID:28076346; IPI PMID:35705093
- NKAP (NFKB activating protein): part of, IPI PMID:35705093
- PRPF19 (pre-mRNA processing factor 19): part of, IDA PMID:28076346; IPI PMID:35705093
- RBM22 (RNA binding motif protein 22): part of, IDA PMID:28076346; IPI PMID:35705093; IBA
- SNRPD3 (small nuclear ribonucleoprotein D3 polypeptide): part of, IDA PMID:28076346; IPI PMID:35705093
- PPIL1 (peptidylprolyl isomerase like 1): part of, IDA PMID:28076346; IPI PMID:35705093
- BCAS2 (BCAS2 pre-mRNA processing factor): part of, IDA PMID:28076346; IPI PMID:35705093
- FAM32A (family with sequence similarity 32 member A): part of, IPI PMID:35705093
- EIF4A3 (eukaryotic translation initiation factor 4A3): part of, IPI PMID:35705093
- CRNKL1 (crooked neck pre-mRNA splicing factor 1): part of, IDA PMID:28076346; IPI PMID:35705093; IBA
- SYF2 (SYF2 pre-mRNA splicing factor): part of, IDA PMID:28076346; IPI PMID:35705093
- CDC40 (cell division cycle 40): part of, IDA PMID:28076346; IPI PMID:35705093
- SNRPG (small nuclear ribonucleoprotein polypeptide G): part of, IDA PMID:28076346; IPI PMID:35705093
- SRRM2 (serine/arginine repetitive matrix 2): part of, IDA PMID:28076346; IPI PMID:35705093
- EFTUD2 (elongation factor Tu GTP binding domain containing 2): part of, IDA PMID:28076346; IPI PMID:35705093; IBA
- SNRPB (small nuclear ribonucleoprotein polypeptides B and B1): part of, IDA PMID:28076346; IPI PMID:35705093
- CDC5L (cell division cycle 5 like): part of, IDA PMID:28076346; IPI PMID:35705093
- XAB2 (XPA binding protein 2): part of, IDA PMID:28076346; IPI PMID:35705093; IBA
- SLU7 (spliceosome associated SLU7): part of, IPI PMID:35705093
- RBM8A (RNA binding motif protein 8A): part of, IPI PMID:35705093
- SNRPA1 (small nuclear ribonucleoprotein polypeptide A'): part of, IDA PMID:28076346; IPI PMID:35705093
- CWC15 (CWC15 spliceosome associated protein): part of, IDA PMID:28076346; IPI PMID:35705093
- SNRPB2 (small nuclear ribonucleoprotein polypeptide B2): part of, IDA PMID:28076346; IPI PMID:35705093
- SNRNP200 (small nuclear ribonucleoprotein U5 subunit 200): part of, IPI PMID:35705093
- PPIE (peptidylprolyl isomerase E): part of, IDA PMID:28076346; IPI PMID:35705093
- AQR (aquarius intron-binding spliceosomal factor): part of, IDA PMID:28076346; IPI PMID:35705093
- CWC22 (CWC22 spliceosome associated protein): part of, IDA PMID:28076346; IPI PMID:35705093
- SNRPD1 (small nuclear ribonucleoprotein D1 polypeptide): part of, IDA PMID:28076346; IPI PMID:35705093
- CASC3 (CASC3 exon junction complex subunit): part of, IPI PMID:35705093
- DHX8 (DEAH-box helicase 8): part of, IDA PMID:28076346; IPI PMID:35705093
- SNRPE (small nuclear ribonucleoprotein polypeptide E): part of, IDA PMID:28076346; IPI PMID:35705093

Identifier: GO:0071007
Synonyms: major catalytic step 2 spliceosome
Parent terms: is a U2-type spliceosomal complex; is a catalytic step 2 spliceosome
